Organism: Homo sapiens
Source: ChEA3 tissue library, prostate
Content: genes co-expressed with the factor in samples of this tissue

Co-expressed genes (300):
CASC3, GRIK5, CD81, LDB1, RUSF1, CBX7, AOC3, IFT140, CXXC1, SUN2, ZSCAN18, PHF2, USP20, ATN1, PCGF2, STAT5B, TAB1, GGT7, ACBD4, TSC2, KAT8, ZDHHC1, LGI4, ZBTB47, CES1,
CTSF, SYNGR1, TLE5, HDAC5, SGSM3, PIP5K1C, TNFSF12, MED12, HEPH, ISLR, ADAM33, SLC26A11, PDK2, MGRN1, SLC22A17, TMEM8B, KAT2A, PGAP3, PKIG, IL34, FXYD6, CLASRP, ZNF423, ARHGAP1, PTOV1,
ZNF213, GNA14, ARHGEF25, RAB11FIP3, MBD6, NOP53, KNDC1, MFGE8, DES, MAN2A2, ITGA7, NECAB3, FAIM2, SH3GLB2, HSPA12B, MLLT6, DNAJC4, MAP3K3, PACS2, CHD3, REM1, APBB1, FOXP4, PIP4K2B, ADGRA2,
TNS2, ARHGEF17, CNNM3, RARRES2, TSPAN9, FBXW4, IFFO1, FBRS, SUFU, BRF1, NPDC1, LRSAM1, TBC1D16, ABI3, TRIM8, OTUD5, GRK2, NXPH3, ADCY5, SHANK3, TBKBP1, CIRBP, PATZ1, GHDC, HID1,
TMEM94, CDC42BPB, TMEM219, MAST3, CABIN1, HLA-DRB1, PPP1R12C, GRAMD1A, EVL, TOM1L2, TGFB1I1, FAM3A, NISCH, ERBB2, SERPINF1, HCFC1R1, UBTF, FKBP8, ZFYVE21, ZBTB4, NLGN3, CCDC61, PKD1, HEXD, CPNE6,
ZNF76, A2M, AKT1, VAMP2, TEF, CAMTA2, EGFL7, TMEM25, ARHGAP33, TBC1D17, PPIL2, CASKIN2, TBC1D9B, TCEA2, SYNGAP1, RAB40C, INO80E, AOC4P, TSHZ1, ZNF335, ORMDL3, LTBP3, ABL1, EBF4, SGSM2,
CALCOCO1, RNF112, FZR1, FBLN1, PPP6R2, BRD1, SRPK3, MARK4, CBFA2T3, MADD, LRP5, PTPN23, SPRYD3, MYO15B, CSNK1D, WBP2, CCDC178, GPSM1, DHRS12, GIGYF1, PRPF40B, C7, CDK20, RAI1, ADAMTS10,
CADM4, IL11RA, SH3GL1P3, CAMSAP3, CTIF, COX7A1, INPPL1, FLYWCH1, CYB5R3, ABCA2, BAHCC1, TOM1, HDAC10, RNF130, RHOT2, PLXNB2, PRKD2, PPP1R14A, MAU2, ADAMTSL2, RALGDS, FHL1, AP2A2, NR2F2, PYGM,
ULK3, DENND6B, NFIC, PDZD4, WSCD2, LIMS2, POLL, MAOB, PKD1P6, HDAC6, HCST, RASGRP2, RANBP3, DTX3, PI4KA, RASAL3, PRR12, SIN3B, NOTCH3, PLCG1, PHRF1, RNF167, SLC7A8, LMF1, TBCD,
CUL9, AKT2, SMTN, LTBP4, SEZ6L, GNA11, LRCH4, DRC4, STARD3, TBC1D10A, ASB16, SLC38A10, KMT2B, LHPP, TCF21, TUBGCP6, SYMPK, ABR, PLXNB3, GLB1L2, PNMA8B, PLA2G4B, MYH11, EPN2, IGLV8-61,
DIP2C, RAB3IL1, TMEM132C, MTA1, FXYD1, EHMT2, ULK1, CEACAM21, SNCG, UBXN6, XAB2, WDR24, HLF, EFS, GGA1, OSBPL5, JPH4, CLIP3, TAGLN, PIGQ, FBXO31, CCDC9, OSR2, HMG20B, RABEP2,
KDM5C, SH2B1, PRRC2B, CLU, RASL12, IFT27, DAAM2, RSPO2, GGT5, MVB12B, ART5, SELENOM, PTMS, SNAPC4, SLC25A42, TAOK2, MAMSTR, TFEB, NEO1, MUM1, TSPOAP1, UPF1, TYROBP, SMAD7, OGFOD3

Transcription factor: THRA (thyroid hormone receptor alpha)
